Organism: Caenorhabditis elegans
Source: WormCat

Genes (15):
gtl-1, gon-2, trp-1, pkd-2, ocr-2, ocr-3, trpa-1, F13B12.3, tric-1B.2, trp-2, ocr-1, trpl-4, osm-9, ocr-4, tric-1B.1

Category: Transmembrane transport: TRP  channel
